Organism: Mus musculus
Source: miEAA, GO Annotations indirect mature

microRNAs (3):
- mmu-miR-5101
- mmu-miR-669b-5p
- mmu-miR-1936

microRNA set: protein localization to meiotic spindle midzone (GO:1903096)
